MPL
Homo sapiens, miEAA, miRTarBase mature

microRNAs (27):
hsa-let-7a-5p, hsa-let-7c-5p, hsa-let-7d-5p, hsa-let-7e-5p, hsa-let-7f-5p, hsa-miR-1-3p, hsa-miR-1247-3p, hsa-miR-135a-5p, hsa-miR-135b-5p, hsa-miR-151a-5p, hsa-miR-28-5p, hsa-miR-3160-3p, hsa-miR-3689d, hsa-miR-377-5p, hsa-miR-4257, hsa-miR-4487, hsa-miR-455-3p, hsa-miR-558, hsa-miR-6086, hsa-miR-6134, hsa-miR-6499-3p, hsa-miR-6516-5p, hsa-miR-6851-5p, hsa-miR-6880-5p, hsa-miR-708-3p,
hsa-miR-7847-3p, hsa-miR-98-5p
